Phenotype: thick embryonic epiblast
Species: Mus musculus
Database: Mouse Genome Informatics, Mammalian Phenotype annotations of single-gene genotypes
Description: increased thickness of the transient structure derived from the inner cell mass which lies above the hypoblast; the epiblast tissue gives rise to the three primary germ layers (ectoderm, definitive endoderm, and mesoderm) and to the extraembryonic mesoderm of the visceral yolk sac, the allantois, and the amnion
Identifier: MP:0011190
Synonyms: thick ectoblast; thick embryonic ectoderm; thick EPI; thick primary ectoderm; thick primitive ectoderm
Parent terms: is a abnormal embryonic epiblast morphology

Genes whose perturbation gives this phenotype (6):
- Acvr1 (activin A receptor, type 1): Acvr1<tm1Enl>/Acvr1<tm1Enl> PMID:10226013
- Bmpr1a (bone morphogenetic protein receptor, type 1A): Bmpr1a<tm1Bhr>/Bmpr1a<tm1Bhr> PMID:8543149
- Bptf (bromodomain PHD finger transcription factor): Bptf<Gt(A012C04)Wrst>/Bptf<Gt(A012C04)Wrst> PMID:18794365
- Ecsit (ECSIT signalling integrator): Ecsit<tm1Gho>/Ecsit<tm1Gho> PMID:14633973
- Prkci (protein kinase C, iota): Prkci<tm1Ltg>/Prkci<tm1Ltg> PMID:23690951; Prkci<tm1.1Rfar>/Prkci<tm1.1Rfar> PMID:23690951
- Rac1 (Rac family small GTPase 1): Rac1<tm1Jms>/Rac1<tm1Jms> PMID:10030666
